Organism: Homo sapiens
Source: MSigDB 2026.2.Hs, Human Phenotype Ontology

Members (172):
ADA, ADAM17, AIRE, ALDH3A2, AP3B1, ARID2, ATR, ATRX, BLNK, BLOC1S6, BRAF, BTD, BTK, CARD11, CARD9, CARMIL2, CD247, CD28, CD3D, CD3E, CD3G, CD40LG, CD79A, CD79B, CDH23,
CFI, CHST14, CIB1, CIITA, CLEC7A, CLPB, COL7A1, COPZ1, CORO1A, CTSC, CYBA, CYBB, CYBC1, DCLRE1C, DOCK2, DOCK8, DSE, DSG1, ELANE, EPG5, EPHB4, FERMT1, FERMT3, FOXC2, FOXN1,
FOXP1, FOXP3, GATA1, GFI1, GINS1, GJB2, GJB6, GJC2, HPGD, HYOU1, IGHM, IGLL1, IKBKB, IKBKG, IKZF2, IL10RA, IL12A, IL12RB1, IL17F, IL17RA, IL17RC, IL2RA, IL2RG, IL6R, IL6ST,
IL7, IL7R, IRAK4, IRF4, IRF5, ITGA6, ITGAV, ITGB2, ITGB4, ITPR3, JAK3, KDM6B, KNSTRN, KRT1, KRT14, KRT5, LAMA3, LAMB3, LAMC2, LCK, LCP2, LRRC8A, LYST, MAN2B2, MAP3K14,
MBL2, MBTPS2, MMEL1, MMP1, MRTFA, MVK, MYD88, NAE1, NCF1, NCF2, NCKAP1L, NFE2L2, NFKB1, NFKB2, NFKBIA, NR3C1, OTULIN, PGM3, PIK3CD, PIK3CG, PIK3R1, PKP1, PLCG2, PLD4, POLR3A,
POU2AF1, PRDM12, PSEN1, PSENEN, RAG1, RAG2, RFX5, RFXANK, RFXAP, RORC, SASH3, SDR9C7, SEC61A1, SP110, SPI1, SPIB, SPINK5, SREBF1, SRP19, STAT1, STAT3, STAT6, STK4, SYK, TCF3,
TCIRG1, TFRC, TLR8, TMC6, TMC8, TNFSF15, TNPO3, TOP2B, TP53, TRAC, TRAF3, TRAF3IP2, UBE2A, UROD, UROS, USP48, USP8, WDR1, WDR83OS, XIAP, ZAP70, ZNF341

Gene set: HP_UNUSUAL_SKIN_INFECTION
Unusual skin infection. Increased susceptibility to infection of the skin, nails, or mucous membranes, as manifested by recurrent or severe cutaneous or mucosal infection, or by skin or mucous membrane infection caused by an atypical or opportunistic organism. []
Exact source: HP:0032162
